# CHALCONE

Organism: Homo sapiens
Source: Probes & Drugs

Targets (22):
- ABHD5 (abhydrolase domain containing 5, lysophosphatidic acid acyltransferase): biochemical pActivity 5.38
- ACHE (acetylcholinesterase (Yt blood group)): biochemical pActivity 4.55
- ALOX5 (arachidonate 5-lipoxygenase): biochemical pActivity 4.91; cellular pActivity 4.37
- AMY2: biochemical pActivity 4.32
- AR (androgen receptor): biochemical pActivity 4.19
- BCHE (butyrylcholinesterase): biochemical pActivity 4.06
- CYP1B1 (cytochrome P450 family 1 subfamily B member 1): biochemical pActivity 6.52
- FFP: biochemical pActivity 4.7
- LMNA (lamin A/C): biochemical pActivity 4.65
- MAOB (monoamine oxidase B): biochemical pActivity 5.85; cellular pActivity 7.25
- MAPT (microtubule associated protein tau): biochemical pActivity 4.85
- PHKA2 (phosphorylase kinase regulatory subunit alpha 2): biochemical pActivity 4.8
- PLIN1 (perilipin 1): biochemical pActivity 5.38
- PLIN5 (perilipin 5): biochemical pActivity 5.37
- PNLIP (pancreatic lipase): biochemical pActivity 4.07
- PTGS1 (prostaglandin-endoperoxide synthase 1): biochemical pActivity 4.66
- PTGS2 (prostaglandin-endoperoxide synthase 2): biochemical pActivity 4.95
- RECQL (RecQ like helicase): biochemical pActivity 5.35
- SRTA: biochemical pActivity 5.3
- TGR: biochemical pActivity 4.55
- TNFRSF1A (TNF receptor superfamily member 1A): biochemical pActivity 4.64
- TXNRD1 (thioredoxin reductase 1): biochemical pActivity 4.45
